NEUROD6 (neuronal differentiation 6)
Homo sapiens, ChEA3 tissue library, all tissues

Content: genes co-expressed with the factor in samples of this tissue

Co-expressed genes (300):
NFIB, NFIA, BCL11B, BCL11A, AMER2, SOX5, SLC24A2, NUDT3, MARCHF6, KCNQ3, RGS7, RUNX1T1, CPNE6, RP11-545E8.1, MYT1L, GCFC2, OPCML, AKT3, ADD2, THSD7A, RP11-466G12.2, CNTNAP2, LRRTM4, DPYSL2, GRIA1,
RP11-382D8.3, TP53BP1, CDH7, SEC63, AC000041.10, GPR156, CTTNBP2, SOX11, SHISA2, RP11-392A14.9, TTBK2, TBC1D24, MPPED1, ZNF766, XPR1, LMO3, NTRK3, KLHL2, RP11-180P8.5, RP11-212F11.1, BLMH, NBEA, DCX, EPHA7, MAP1B,
SOX4, CSRP2, DAB1, RP11-409K15.1, LRRC1, RP11-492I2.1, PHACTR3, GRIA3, POU5F1P6, RPA2, PHF24, SBNO1, RP11-697H9.5, FOXG1, SH3RF1, KAZN, OSBPL9P4, ZFP1, ELOVL6, PRKCA, TAF7L, NDST4, HECW1, FAM117B, CEP15,
RP11-258C19.4, PTBP2, ZNF699, PPP2R2B, ZNF286B, IFIT6P, MAP2, RPL31P58, MDGA2, NOL4L, ZBTB18, EPHA5, SUGT1, SEMA3A, RALYL, PPFIA2, USP31, KAT6B, CTC-412M14.5, RP4-673D20.6, GPR12, RP11-556O9.4, GRIP1, TUBA1A, C3orf70,
ST6GAL2, LCOR, PGAP1, ZEB2, OSGEPL1, ZNF608, CBX5, OGA, WNK3, RP4-669P10.19, RP11-52B19.1, PLPPR1, SSBP2, TIAM2, ETNK1, RP11-288K12.1, CCNB2P1, SLC6A15, SETBP1, CEP95, RP11-455G16.1, VN1R76P, SLC25A27, RPL12P24, RP11-723O4.3,
HSFY3P, CDC42P4, CLVS1, PBRM1, ADAMTS3, RP11-115C21.4, FAT4, NRXN1, CAMKV, CACNA1E, ZBTB34, AFF3, CDK5R1, AC008746.5, TCF4, PUM2, NREP, LIN7A, FOXRED2, PGBD1, EFR3B, RP11-708L7.7, SLC44A5, RIMKLBP1, BTF3P12,
MSRA, KCNV1, RP11-574K11.27, KCNH7, TRMT9B, RP11-295B17.6, PTPRD, ZFPM2, CPNE4, FAM171B, TIAL1, TMEM256P2, SHTN1, RANP5, BICD1, RP4-635E18.9, PTF1A, USPL1, SDR16C6P, GARNL3, TRIM36, RP11-476C8.2, ZNF14, ELAVL4, DNAH10OS,
JAKMIP2, PABPC1P11, ADNP, RP11-119F7.3, OR11A1, ZNF605, RPS4XP10, CORO2B, TTC3, RP11-619A10.1, CELF2, AL513523.1, AL513523.2, ORC1, SNRPGP18, PLXNA2, EPHA4, NUAK1, AUTS2, SCAPER, PDE1A, SLCO5A1, RP11-525G12.1, PPP3CA, SGPL1,
GLYATL1P1, GALNTL5, RP11-460E7.8, PKD1P6, KALRN, MID1, IGSF21, RP11-113D6.10, TULP4, WTAP, PCDHA9, ARMH2, ANK2, NEDD4L, ZNF93, NYAP2, MLLT3, ARID2, RPL23AP94, ZNF10, UNC79, PELI2, KIDINS220, RBFOX2, ZNF835,
SEZ6, LRRC55, TXNP6, THAP12P9, CTA-331F8.1, HMGB1P26, LIMCH1, AC002543.2, TENM4, RIMKLB, RP11-428G5.7, KLF7, NKTR, TMEM178B, ROBO2, AKAP9, POGZ, SEC61A2, DHX36, FAM110B, RP11-176H8.3, ZFP82, AC068724.1, TNKS, RASGEF1B,
MTND1P32, FGD4, ZIM2, RP11-640N20.8, CDH6, NSG2, PABPC1P2, PEG3, ACVR2A, CPEB4, ZNF570, KBTBD6, USP22, SLITRK1, NNAT, AC013267.1, WI2-89927D4.1, GRIA2, EML1, ERC2, GSTA4, CYRIA, UBR3, SRRM4, HUNK,
STMN1, PAFAH1B2, SRSF6, RASAL2, AC009963.3, RP11-203I2.2, PRDM8, NCAM1, SNCAIP, CDON, CCSER1, GRIK3, SLC4A8, APC, PPIAP2, NOL4, NLGN1, RBFOX1, QRICH2, CTC-512J14.5, PAK5, KIAA0319, AL365202.1, ZNF480, RP11-77K12.5
